regulation of root meristem growth
Arabidopsis thaliana, Gene Ontology annotations

Any process involved in maintaining the size and shape of a root meristem.

Identifier: GO:0010082
Synonyms: regulation of root meristem size
Parent terms: is a regulation of meristem growth; part of root morphogenesis
Regulates: regulates root meristem growth
Aspect: biological process
Evidence codes: IBA biological aspect of ancestor; IDA direct assay; IEA electronic annotation; IGI genetic interaction; IMP mutant phenotype; ISS sequence or structural similarity

Genes annotated directly (44):
- AGL14 (AGAMOUS-like 14): involved in, IMP PMID:24121311
- AMP1 (Peptidase M28 family protein): involved in, IMP PMID:21434423
- ARP5 (actin-related protein 5): involved in, IMP PMID:23482873
- ARR11 (response regulator 11): acts upstream of or within, IMP PMID:23482873 | involved in, IMP PMID:23482873
- AT1G34110 (Leucine-rich receptor-like protein kinase family protein): acts upstream of or within, IGI with AT3G24240, AT4G26540, AT5G48940, AT5G56040 PMID:27229312 | involved in, IEA
- AT2G25010 (Aminotransferase-like, plant mobile domain family protein): acts upstream of or within, IMP PMID:24635680
- AT3G02242 (root meristem growth factor-like protein): involved in, ISS
- AT3G24240 (Leucine-rich repeat receptor-like protein kinase family protein): acts upstream of or within, IGI with AT1G34110, AT4G26540, AT5G48940, AT5G56040 PMID:27229312 | involved in, IEA
- AT4G26540 (Leucine-rich repeat receptor-like protein kinase family protein): acts upstream of or within, IGI with AT1G34110, AT3G24240, AT5G48940, AT5G56040 PMID:27229312 | involved in, IEA
- AT5G24740 (vacuolar protein sorting-associated protein, putative (DUF1162)): acts upstream of or within, IMP PMID:23444357
- AT5G44585 (uncharacterized protein): involved in, IDA PMID:35639812
- AT5G46520 (Disease resistance protein (TIR-NBS-LRR class) family): involved in, IMP PMID:23275581
- AT5G48940 (Leucine-rich repeat transmembrane protein kinase family protein): acts upstream of or within, IGI with AT1G34110, AT3G24240, AT4G26540, AT5G56040 PMID:27229312 | involved in, IEA
- AT5G56040 (Leucine-rich receptor-like protein kinase family protein): acts upstream of or within, IGI with AT1G34110, AT3G24240, AT4G26540, AT5G48940 PMID:27229312 | involved in, IEA
- ATM1 (myosin 1): involved in, IMP PMID:37306290
- BIN2 (Protein kinase superfamily protein): acts upstream of or within, IMP PMID:36508461
- CLE18 (CLAVATA3/ESR-RELATED 18): involved in, IDA PMID:22307643
- CLE19 (CLAVATA3/ESR-RELATED 19): acts upstream of or within, IMP PMID:12932329
- CYP71 (cyclophilin71): acts upstream of or within, IMP PMID:17704213
- GSK1 (GSK3/SHAGGY-like protein kinase 1): acts upstream of or within, IMP PMID:36508461
- HPY2 (RING/U-box superfamily protein): involved in, IMP PMID:19682286
- JMJ14 (JUMONJI 14): involved in, IMP PMID:31826870
- MAPKKK20 (mitogen-activated protein kinase kinase kinase 20): acts upstream of or within, IMP PMID:27913741
- MCM2 (minichromosome maintenance (MCM2/3/5) family protein): acts upstream of or within, IMP PMID:19650778
- MKK5 (MAP kinase kinase 5): involved in, IMP PMID:27913741
- MPK6 (MAP kinase 6): involved in, IMP PMID:27913741
- RALFL8 (ralf-like 8): involved in, IDA PMID:31004454
- RFC3: acts upstream of or within, IMP PMID:12581310; IMP PMID:29367414
- RGF1 (root meristem growth factor 1): acts upstream of or within, IGI with RGF2, RGF3 PMID:20798316 | involved in, ISS
- RGF2 (root meristem growth factor-like protein): acts upstream of or within, IGI with RGF3, RGF1 PMID:20798316 | involved in, ISS
- RGF3 (root meristem growth factor): acts upstream of or within, IGI with RGF2, RGF1 PMID:20798316 | involved in, IEA; ISS
- RGF5 (root meristem growth factor): involved in, IDA PMID:22307643
- RGF6 (root meristem growth factor): involved in, IDA PMID:22307643
- RGF7 (root meristem growth factor-like protein): involved in, ISS
- RGF8 (root meristem growth factor): involved in, ISS
- RGF9 (root meristem growth factor): involved in, IDA PMID:22307643
- RR1 (response regulator 1): acts upstream of or within, IMP PMID:23482873 | involved in, IMP PMID:23482873
- RR10 (response regulator 10): acts upstream of or within, IMP PMID:23482873 | involved in, IMP PMID:23482873; IBA; IEA
- RR12 (response regulator 12): acts upstream of or within, IMP PMID:23482873 | involved in, IMP PMID:23482873; IBA; IEA
- RR18 (response regulator 18): involved in, IBA
- RR2 (response regulator 2): acts upstream of or within, IMP PMID:23482873
- RRG (sporulation protein (DUF155)): acts upstream of or within, IMP PMID:21984726
- SKdZeta (SHAGGY-related protein kinase dZeta): acts upstream of or within, IMP PMID:36508461
- TPST (tyrosylprotein sulfotransferase): acts upstream of or within, IMP PMID:21045165
